RENAL ADYSPLASIA
Homo sapiens, DisGeNET, all sources

UMLS: C1619700
Class: Congenital Abnormality

Score 0.3 or more (3):
- ITGA8 (integrin subunit alpha 8)
- RET (ret proto-oncogene)
- UPK3A (uroplakin 3A)

Score below 0.1, mostly text-mined (26):
- ANOS1 (anosmin 1)
- CFTR (CF transmembrane conductance regulator)
- GREB1L (GREB1 like retinoic acid receptor coactivator)
- FRAS1 (Fraser extracellular matrix complex subunit 1)
- AFP (alpha fetoprotein)
- FGFR1 (fibroblast growth factor receptor 1)
- GDNF (glial cell derived neurotrophic factor)
- HOXD11 (homeobox D11)
- IFNG (interferon gamma)
- IRF6 (interferon regulatory factor 6)
- MARS1 (methionyl-tRNA synthetase 1)
- PAX2 (paired box 2)
- SERPINA4 (serpin family A member 4)
- RARA (retinoic acid receptor alpha)
- SIX1 (SIX homeobox 1)
- SOX9 (SRY-box transcription factor 9)
- HNF1A (HNF1 homeobox A)
- TGFB1 (transforming growth factor beta 1)
- RAB40B (RAB40B, member RAS oncogene family)
- IFT27 (intraflagellar transport 27)
- SOX8 (SRY-box transcription factor 8)
- SLA2 (Src like adaptor 2)
- NOTUM (notum, palmitoleoyl-protein carboxylesterase)
- FREM1 (FRAS1 related extracellular matrix 1)
- FREM2 (FRAS1 related extracellular matrix 2)
- GEN1 (GEN1 structure-specific endonuclease)
